Organism: Schizosaccharomyces pombe
Source: PomBase single-locus phenotype annotations

Genes whose perturbation gives this phenotype (3):
- cid13 (cytoplasmic poly(A) polymerase Cid13): cid13delta (deletion, Substance quantification) PMID:12062100
- dcd1 (deoxycytidylate deaminase): dcd1delta (deletion, Chromatography) PMID:22927644
- trx1 (thioredoxin Trx1): trx1delta (deletion, Substance quantification) PMID:28640807

Phenotype: decreased cellular dGTP level
A cell phenotype observed in the vegetative growth phase of the life cycle in which the amount of dGTP measured in the cell is lower than normal.
Identifier: FYPO:0002571
Synonyms: decreased cellular dGTP level during vegetative growth; reduced cellular dGTP level
Parent terms: is a decreased level of substance in cell during vegetative growth
